Hedgehog
Rattus norvegicus, Institute of Bioinformatics, Enrichment Map gene sets

Note: members projected from human orthologs

Genes (25):
Arrb2 Boc Ccnb1 Ctnnb1 Dhh Dyrk1a Gli1 Gli2 Grk2 Hhip Ihh Kif27 Kif7 Med1 Med12 Med23 Med6 Prkaca Ptch1 Sap18 Shh Smo Stk36 Sufu Ywhae
